Relations of Homo sapiens ASXL1 in MSigDB transcription factor motif sets, through Pathway Commons

ASXL1 has its expression controlled by AR; ESRRA; FOXA1; FOXJ1; FOXO1; FOXO4; HNF4A; HOXA9; ITGAL; JUN; MAX; MEIS1; MYC; NR2F2; PAX4; PAX5; PITX2; POU2F1; POU3F2; PPARA; PPARG; STAT1; STAT3; STAT5A; STAT5B.
ASXL1 has its expression controlled by TCF3; TEAD1; VDR.